Structure: head (part 2 of 2)
Species: Caenorhabditis elegans
Database: Alliance of Genome Resources curated wild-type expression
Description: anterior-most body region containing the pharynx.
Identifier: WBbt:0005739
Parent terms: is a body region
Child terms with annotated genes: head ganglion (1187); nerve ring (680); head neuron (2579); head muscle (200)
Further genes annotated only to more specific terms: 2491

Genes expressed here, continued:
- ric-19: (Nematoda Life Stage, in situ reporter) PMID:11029035
- mcm-3AP (PCI domain-containing protein): (Nematoda Life Stage, in situ reporter) PMID:15338614
- vha-16: (Nematoda Life Stage, in situ reporter) PMID:15338614
- pcyt-1: (Nematoda Life Stage, in situ reporter) PMID:15338614
- dyf-18: (Nematoda Life Stage, in situ reporter) PMID:15338614
- ldp-1: (Nematoda Life Stage, in situ reporter) PMID:15338614
- ZK792.4: (Nematoda Life Stage, in situ reporter) PMID:15338614
- C33A11.2 (Aa_trans domain-containing protein): (Nematoda Life Stage, in situ reporter) PMID:24098140
- spt-5 (Transcription elongation factor SPT5): (Nematoda Life Stage, in situ reporter) PMID:15338614
- dmd-4: (adult hermaphrodite Ce, in situ reporter) PMID:22901814
- C29A12.1: (L1 larva Ce, in situ reporter) PMID:22901814
- nhr-112: (Nematoda Life Stage, in situ reporter) PMID:15338614
- C29G2.2 (pseudo): (Nematoda Life Stage, in situ reporter) PMID:15338614
- daf-16: (larva Ce, in situ reporter) PMID:24834345; (adult Ce, in situ reporter) PMID:24834345
- acl-14: (Nematoda Life Stage, in situ reporter) PMID:15338614
- egl-27: (L4 larva Ce, in situ reporter) PMID:22901814; (L3 larva Ce, in situ reporter) PMID:22901814
- mfsd-10: (Nematoda Life Stage, in situ reporter) PMID:15338614
- ceh-37: (Nematoda Life Stage, in situ reporter) PMID:14536063
- exc-7: (L1 larva Ce, expression assay) PMID:32550450
- wdr-46: (Nematoda Life Stage, in situ reporter) PMID:22240150
- C04B4.2: (Nematoda Life Stage, in situ reporter) PMID:15338614
- fmo-2: (Nematoda Life Stage, in situ reporter) PMID:33978570
- lon-1: (Nematoda Life Stage, in situ reporter) PMID:12051826
- ztf-1: (adult Ce, in situ reporter) PMID:22901814
- sahd-1: (Nematoda Life Stage, in situ reporter) PMID:15338614
- arx-2: (L2 larva Ce, in situ reporter) PMID:22901814
- nhr-42: (L1 larva Ce, in situ reporter) PMID:22901814; (L3 larva Ce, in situ reporter) PMID:22901814; 1 more
- amt-3: (Nematoda Life Stage, in situ reporter) PMID:15338614
- unc-130: (Nematoda Life Stage, in situ reporter) PMID:11018016
- Y102A11A.2: (Nematoda Life Stage, in situ reporter) PMID:15338614
- srt-65: (Nematoda Life Stage, in situ reporter) PMID:15338614
- unc-101: (Nematoda Life Stage, in situ reporter) PMID:15338614
- vab-15: (Nematoda Life Stage, in situ reporter) PMID:11333230
- Y47G6A.7: (Nematoda Life Stage, in situ reporter) PMID:15338614
- enpl-1: (Nematoda Life Stage, in situ reporter) PMID:15338614
- ZC328.3: (Nematoda Life Stage, in situ reporter) PMID:15338614
- qdpr-1: (Nematoda Life Stage, in situ reporter) PMID:24353061
- epg-9 (Autophagy-related protein 101): (adult Ce, in situ reporter) PMID:31204564; (larva Ce, in situ reporter) PMID:31204564
- gss-1: (Nematoda Life Stage, in situ reporter) PMID:15338614
- noca-2: (Nematoda Life Stage, expression assay) PMID:36395330
- sre-28: (Nematoda Life Stage, in situ reporter) PMID:15338614
- bcl-11: (Nematoda Life Stage, in situ reporter) PMID:23586691
- hot-4: (Nematoda Life Stage, in situ reporter) PMID:15338614
- mfb-1: (Nematoda Life Stage, in situ reporter) PMID:15338614
- slc-5A12: (Nematoda Life Stage, in situ reporter) PMID:15338614
- gck-4: (Nematoda Life Stage, in situ reporter) PMID:15338614
- K12H6.12: (L2 larva Ce, in situ reporter) PMID:22901814
- D2007.2: (Nematoda Life Stage, in situ reporter) PMID:15338614
- nhr-275: (adult hermaphrodite Ce, in situ reporter) PMID:22901814; (L3 larva Ce, in situ reporter) PMID:22901814
- spl-1: (Nematoda Life Stage, in situ reporter) PMID:12682045
- dsh-2: (Nematoda Life Stage, expression assay) PMID:29348144
- hmp-1: (Nematoda Life Stage, in situ reporter) PMID:15338614
- C09E7.8: (Nematoda Life Stage, in situ reporter) PMID:15338614
- cdh-3: (Nematoda Life Stage, RNA in situ) PMID:31488562
- prdx-2: (Nematoda Life Stage, in situ reporter) PMID:15338614
- vps-45: (Nematoda Life Stage, in situ reporter) PMID:15338614
- glb-13: (Nematoda Life Stage, in situ reporter) PMID:23508993
- pqn-21 (C2H2-type domain-containing protein): (Nematoda Life Stage, in situ reporter) PMID:23586691
- nhr-62: (postembryonic Ce, in situ reporter) PMID:22901814
- mboa-1: (Nematoda Life Stage, in situ reporter) PMID:15338614
- ngat-1: (fully-elongated embryo Ce, in situ reporter) PMID:28817611; (elongating embryo Ce, in situ reporter) PMID:28817611
- egl-3: (Nematoda Life Stage, in situ reporter) PMID:15338614
- gcy-31: (Nematoda Life Stage, in situ reporter) PMID:19323996
- unc-54: (Nematoda Life Stage, in situ reporter) PMID:15338614
- F16B12.6: (L2 larva Ce, in situ reporter) PMID:22901814; (L1 larva Ce, in situ reporter) PMID:22901814
- D1046.2: (postembryonic Ce, in situ reporter) PMID:22901814
- clh-6: (Nematoda Life Stage, in situ reporter) PMID:15338614
- tiar-1: (Nematoda Life Stage, in situ reporter) PMID:15338614
- try-5: (Nematoda Life Stage, in situ reporter) PMID:22125495
- ins-17: (Nematoda Life Stage, in situ reporter) PMID:15338614
- mks-6: (Nematoda Life Stage, in situ reporter) PMID:15338614
- sqst-1 (ZZ-type domain-containing protein): (larva Ce, in situ reporter) PMID:28872980; (dauer larva Ce, in situ reporter) PMID:28872980
- acs-13 (Long-chain-fatty-acid--CoA ligase): (Nematoda Life Stage, in situ reporter) PMID:15338614
- hrpc-1: (L3 larva Ce, in situ reporter) PMID:22901814
- atx-3: (Nematoda Life Stage, in situ reporter) PMID:15338614
- gpa-7: (Nematoda Life Stage, in situ reporter) PMID:15338614
- dlc-1: (Nematoda Life Stage, in situ reporter) PMID:24030151; (Nematoda Life Stage, in situ reporter) PMID:31624276
- grl-2: (Nematoda Life Stage, in situ reporter) PMID:15338614
- chpf-1: (Nematoda Life Stage, in situ reporter) PMID:15338614
- nlp-32 (YGGWG-amide): (Nematoda Life Stage, in situ reporter) PMID:15338614
- copa-1: (Nematoda Life Stage, in situ reporter) PMID:15338614
- ceh-14: (Nematoda Life Stage, in situ reporter) PMID:23608457
- rad-23: (newly molted young adult hermaphrodite Ce, in situ reporter) PMID:26490867
- sma-9: (L2 larva Ce, in situ reporter) PMID:22901814
- F40F8.1: (Nematoda Life Stage, in situ reporter) PMID:15338614
- sem-4: (Nematoda Life Stage, in situ reporter) PMID:10926783
- sma-2: (Nematoda Life Stage, in situ reporter) PMID:15338614
- Y48C3A.1: (Nematoda Life Stage, in situ reporter) PMID:15338614
- cct-4: (Nematoda Life Stage, in situ reporter) PMID:15338614
- dgk-3: (Nematoda Life Stage, in situ reporter) PMID:15338614
- apr-1 (Adenomatous polyposis coli protein;Adenomatous polyposis coli protein-related protein 1): (Nematoda Life Stage, expression assay) PMID:29348144
- eif-1.A: (Nematoda Life Stage, in situ reporter) PMID:15338614
- dyc-1: (Nematoda Life Stage, in situ reporter) PMID:10996789
- dhs-9 (Dehydrogenase/reductase SDR family member 1): (Nematoda Life Stage, in situ reporter) PMID:15338614
- arf-1: (Nematoda Life Stage, in situ reporter) PMID:38551495
- egl-17: (Nematoda Life Stage, in situ reporter) PMID:9463355
- rfl-1: (Nematoda Life Stage, in situ reporter) PMID:15338614
- nhx-8: (Nematoda Life Stage, in situ reporter) PMID:15338614
- fust-1: (all stages Ce, in situ reporter) PMID:27117089; (Nematoda Life Stage, in situ reporter) PMID:15338614
- ubc-1: (Nematoda Life Stage, in situ reporter) PMID:15338614
- str-52: (Nematoda Life Stage, in situ reporter) PMID:29293491
- pcca-1: (Nematoda Life Stage, in situ reporter) PMID:15338614
- ham-1: (L1 larva Ce, in situ reporter) PMID:22901814; (adult Ce, in situ reporter) PMID:22901814
- isp-1: (Nematoda Life Stage, in situ reporter) PMID:15338614
- T22D1.3: (Nematoda Life Stage, in situ reporter) PMID:15338614
- abt-5: (Nematoda Life Stage, in situ reporter) PMID:15338614
- ceh-6: (Nematoda Life Stage, immunohistochemistry) PMID:11171402
- cit-1.2: (Nematoda Life Stage, in situ reporter) PMID:15338614
- B0511.6: (Nematoda Life Stage, in situ reporter) PMID:15338614
- mig-17: (larva Ce, expression assay) PMID:32255430
- sdha-1: (Nematoda Life Stage, in situ reporter) PMID:15338614
- fkh-9: (Nematoda Life Stage, in situ reporter) PMID:23586691
- tlp-1: (L1 larva Ce, in situ reporter) PMID:22901814
- zig-8 (Zwei Ig domain protein zig-8): (Nematoda Life Stage, in situ reporter) PMID:15338614
- aha-1 (Aryl hydrocarbon receptor nuclear translocator homolog): (L4 larva Ce, in situ reporter) PMID:22901814
- egli-1: (Nematoda Life Stage, in situ reporter) PMID:15338614
- pcbd-1: (Nematoda Life Stage, in situ reporter) PMID:24353061
- pck-1: (Nematoda Life Stage, in situ reporter) PMID:32240955
- mml-1 (BHLH domain-containing protein;Protein WBSCR14 homolog): (L2 larva Ce, in situ reporter) PMID:22901814
- emb-9: (larva Ce, in situ reporter) PMID:32255430; (adult Ce, in situ reporter) PMID:32255430
- F47B7.2: (Nematoda Life Stage, in situ reporter) PMID:15338614
- ser-1: (Nematoda Life Stage, in situ reporter) PMID:15338614
- F26H9.5: (Nematoda Life Stage, in situ reporter) PMID:15338614
- mkk-4: (Nematoda Life Stage, in situ reporter) PMID:15338614
- prkl-1: (Nematoda Life Stage, in situ reporter) PMID:15338614; (Nematoda Life Stage, in situ reporter) PMID:24098140
- pgp-6: (Nematoda Life Stage, in situ reporter) PMID:15338614
- hyl-2: (Nematoda Life Stage, in situ reporter) PMID:19372430
- egl-19: (Nematoda Life Stage, in situ reporter) PMID:15338614
- npp-11: (Nematoda Life Stage, in situ reporter) PMID:15338614; (adult Ce, in situ reporter) PMID:22901814
- unc-37: (Nematoda Life Stage, in situ reporter) PMID:15338614
- act-3: (Nematoda Life Stage, in situ reporter) PMID:15338614
- gpi-1: (Nematoda Life Stage, in situ reporter) PMID:15338614
- sre-56 (Serpentine Receptor, class E (Epsilon)): (Nematoda Life Stage, in situ reporter) PMID:15338614
- sea-2: (L2 larva Ce, in situ reporter) PMID:22901814
- sre-23: (Nematoda Life Stage, in situ reporter) PMID:15338614
- sod-3: (Nematoda Life Stage, in situ reporter) PMID:18406553; (1-day post-L4 adult hermaphrodite Ce, in situ reporter) PMID:27053445
- dve-1: (L4 larva Ce, in situ reporter) PMID:22901814; (adult hermaphrodite Ce, in situ reporter) PMID:22901814
- daf-12 (Nuclear hormone receptor HR3;Nuclear hormone receptor family member daf-12): (L2 larva Ce, in situ reporter) PMID:22901814; (adult hermaphrodite Ce, in situ reporter) PMID:22901814
- nhr-30: (postembryonic Ce, in situ reporter) PMID:22901814; (Nematoda Life Stage, in situ reporter) PMID:15338614
- hizr-1: (adult Ce, in situ reporter) PMID:22901814
- smc-4: (Nematoda Life Stage, in situ reporter) PMID:15338614
- eyg-1: (Nematoda Life Stage, in situ reporter) PMID:15338614
- rhr-1: (Nematoda Life Stage, in situ reporter) PMID:15338614
- lsy-27: (Nematoda Life Stage, in situ reporter) PMID:17244357
- his-24: (postembryonic Ce, in situ reporter) PMID:22901814
- sta-1: (Nematoda Life Stage, in situ reporter) PMID:15338614
- hlh-30: (Nematoda Life Stage, in situ reporter) PMID:15338614
- ceh-16: (L2 larva Ce, in situ reporter) PMID:22901814; (Nematoda Life Stage, in situ reporter) PMID:15338614
- ifp-1: (adult Ce, in situ reporter) PMID:29511101
- mef-2: (L2 larva Ce, in situ reporter) PMID:22901814
- gale-1: (Nematoda Life Stage, in situ reporter) PMID:15338614
- skn-1: (L2 larva Ce, in situ reporter) PMID:22901814
- F09E10.6: (Nematoda Life Stage, in situ reporter) PMID:15338614
- sre-53: (Nematoda Life Stage, in situ reporter) PMID:15338614
- egl-13 (HMG box domain-containing protein;Transcription factor egl-13): (Nematoda Life Stage, in situ reporter) PMID:23671427
- sra-6: (Nematoda Life Stage, in situ reporter) PMID:15338614
- ceh-63: (Nematoda Life Stage, in situ reporter) PMID:22207033
- pdi-6 (Protein disulfide-isomerase A6 homolog): (Nematoda Life Stage, in situ reporter) PMID:15338614; (Nematoda Life Stage, expression assay) PMID:35675782
- srb-12: (Nematoda Life Stage, in situ reporter) PMID:15338614
- pde-1: (Nematoda Life Stage, in situ reporter) PMID:15338614
- arl-13: (Nematoda Life Stage, in situ reporter) PMID:15338614
- coel-1 (Tubulin-specific chaperone cofactor E-like protein): (Nematoda Life Stage, in situ reporter) PMID:24098140
- alh-6: (Nematoda Life Stage, in situ reporter) PMID:15338614
- F54D8.6: (Nematoda Life Stage, in situ reporter) PMID:15338614
- lir-1: (Nematoda Life Stage, RNA in situ) PMID:10224256
- ceh-34: (Nematoda Life Stage, in situ reporter) PMID:19427847
- klp-12: (Nematoda Life Stage, expression assay) PMID:29348144; (Nematoda Life Stage, RNA in situ)
- ceh-24: (L3 larva Ce, in situ reporter) PMID:22901814
- larp-1: (Nematoda Life Stage, in situ reporter) PMID:15338614
- hip-1: (Nematoda Life Stage, in situ reporter) PMID:15338614
- grl-4: (Nematoda Life Stage, in situ reporter) PMID:15338614
- acl-5: (Nematoda Life Stage, in situ reporter) PMID:15338614
- cul-3: (Nematoda Life Stage, in situ reporter) PMID:15338614
- unc-62: (Nematoda Life Stage, in situ reporter) PMID:23586691
- mdt-15: (Nematoda Life Stage, in situ reporter) PMID:15338614
- mig-5: (Nematoda Life Stage, expression assay) PMID:29348144
- pxd-1: (Nematoda Life Stage, in situ reporter) PMID:15338614
- lin-2 (Protein lin-2): (Nematoda Life Stage, expression assay) PMID:33526581
- F42A8.1: (Nematoda Life Stage, RNA in situ) PMID:10611331
- isw-1: (Nematoda Life Stage, in situ reporter) PMID:15338614; (L4 larva Ce, in situ reporter) PMID:22901814
- col-89 (Nematode cuticle collagen N-terminal domain-containing protein): (Nematoda Life Stage, in situ reporter) PMID:15338614
- sel-2: (Nematoda Life Stage, in situ reporter) PMID:17215302
- pifk-1B: (Nematoda Life Stage, in situ reporter) PMID:15338614
- nhr-77: (adult Ce, in situ reporter) PMID:22901814
- C01F1.6: (Nematoda Life Stage, in situ reporter) PMID:15338614
- lonp-1: (Nematoda Life Stage, in situ reporter) PMID:15338614
- die-1: (Nematoda Life Stage, in situ reporter) PMID:17244357
- hmit-1.3: (Nematoda Life Stage, in situ reporter) PMID:15338614
- idhb-1: (Nematoda Life Stage, in situ reporter) PMID:15338614
- vps-37: (Nematoda Life Stage, in situ reporter) PMID:15338614
- stdh-1: (Nematoda Life Stage, in situ reporter) PMID:15338614
- gpx-5: (Nematoda Life Stage, in situ reporter) PMID:15338614
- azyx-1 (Alternative N-terminal open reading frame of ZYX-1): (adult Ce, in situ reporter) PMID:37713439; (L4 larva Ce, in situ reporter) PMID:37713439
- rpt-2: (Nematoda Life Stage, in situ reporter) PMID:15338614
- tbc-7: (Nematoda Life Stage, in situ reporter) PMID:31799933
- str-247: (Nematoda Life Stage, in situ reporter) PMID:29293491
- tsg-101 (Tumor susceptibility gene 101 protein): (Nematoda Life Stage, in situ reporter) PMID:15338614
- ceh-31: (adult Ce, in situ reporter) PMID:22901814
- dcap-1: (Nematoda Life Stage, in situ reporter) PMID:22180091
- dmd-6: (Nematoda Life Stage, in situ reporter) PMID:23586691
- ppm-1.G: (Nematoda Life Stage, in situ reporter) PMID:15338614
- tre-3: (Nematoda Life Stage, in situ reporter) PMID:15338614
- mep-1: (L2 larva Ce, in situ reporter) PMID:22901814; (Nematoda Life Stage, in situ reporter) PMID:12088146
- rsp-8: (Nematoda Life Stage, in situ reporter) PMID:15338614
- tag-123: (Nematoda Life Stage, in situ reporter) PMID:15338614
- enu-3.1 (ENhancer of Uncoordination): (Nematoda Life Stage, in situ reporter) PMID:21295567
- ddo-3: (Nematoda Life Stage, in situ reporter) PMID:30387556; (adult Ce, in situ reporter) PMID:30387556; 3 more
- Y62E10A.13: (Nematoda Life Stage, in situ reporter) PMID:15338614
- nhr-10: (L3 larva Ce, in situ reporter) PMID:22901814
- srg-7: (Nematoda Life Stage, in situ reporter) PMID:15338614
- clp-2: (all stages Ce, in situ reporter) PMID:31204564
- Y54F10AL.1: (Nematoda Life Stage, in situ reporter) PMID:15338614
- attf-4: (adult Ce, in situ reporter) PMID:22901814
- ivd-1: (Nematoda Life Stage, in situ reporter) PMID:15338614
- F59B2.12: (Nematoda Life Stage, RNA in situ) PMID:7581456
- tir-1: (Nematoda Life Stage, in situ reporter) PMID:15338614
- rgs-1: (Nematoda Life Stage, in situ reporter) PMID:15338614
- aly-2: (adult Ce, in situ reporter) PMID:22901814; (L3 larva Ce, in situ reporter) PMID:22901814; 2 more
- crn-2: (Nematoda Life Stage, in situ reporter) PMID:15338614
- ZK512.2: (Nematoda Life Stage, in situ reporter) PMID:15338614
- daf-19: (Nematoda Life Stage, in situ reporter) PMID:23586691
- sli-1: (Nematoda Life Stage, in situ reporter) PMID:23271977
- ephx-1: (Nematoda Life Stage, in situ reporter) PMID:15338614
- tat-3: (adult Ce, in situ reporter) PMID:18831765
- krr-1: (Nematoda Life Stage, in situ reporter) PMID:15338614
- sec-61.G: (L3 larva Ce, in situ reporter) PMID:22901814
- pxmp-4: (Nematoda Life Stage, in situ reporter) PMID:15338614
- soc-1: (Nematoda Life Stage, in situ reporter) PMID:11689700
- srh-11: (Nematoda Life Stage, in situ reporter) PMID:15338614
- gst-24: (Nematoda Life Stage, in situ reporter) PMID:17989133
- fax-1: (L1 larva Ce, in situ reporter) PMID:22901814
- rab-6.2: (Nematoda Life Stage, in situ reporter) PMID:15338614
- nsy-1: (Nematoda Life Stage, in situ reporter) PMID:15338614
- abch-1: (Nematoda Life Stage, in situ reporter) PMID:15338614
- top-3B: (Nematoda Life Stage, in situ reporter) PMID:15338614
- srh-218: (Nematoda Life Stage, in situ reporter) PMID:29293491
- cdgs-1: (Nematoda Life Stage, in situ reporter) PMID:15338614
- nhr-28: (adult Ce, in situ reporter) PMID:22901814
- pgm-1 (phosphoglucomutase (alpha-D-glucose-1,6-bisphosphate-dependent)): (Nematoda Life Stage, in situ reporter) PMID:15338614
- klp-6: (Nematoda Life Stage, in situ reporter) PMID:15338614
- nlp-36: (Nematoda Life Stage, in situ reporter) PMID:20967231
- peb-1: (L2 larva Ce, in situ reporter) PMID:22901814
- dsh-1: (Nematoda Life Stage, expression assay) PMID:29348144
- ric-4: (Nematoda Life Stage, in situ reporter) PMID:15338614
- saeg-2: (adult hermaphrodite Ce, in situ reporter) PMID:22901814
- dnj-28: (Nematoda Life Stage, in situ reporter) PMID:15338614
- C34F6.9: (L2 larva Ce, in situ reporter) PMID:22901814
- abcf-2: (Nematoda Life Stage, in situ reporter) PMID:15338614
- mvk-1: (Nematoda Life Stage, in situ reporter) PMID:15338614
- gsto-2: (Nematoda Life Stage, in situ reporter) PMID:17989133
- pha-4: (Nematoda Life Stage, immunohistochemistry) PMID:9584117
- T01G1.2: (Nematoda Life Stage, in situ reporter) PMID:15338614
- rpl-10L: (Nematoda Life Stage, in situ reporter) PMID:15338614
- sax-3 (Protein sax-3): (Nematoda Life Stage, in situ reporter) PMID:15338614
- flp-5: (Nematoda Life Stage, in situ reporter) PMID:10612695
- sepa-1: (Nematoda Life Stage, in situ reporter) PMID:19167332
- C01G10.7 (Citramalyl-CoA lyase, mitochondrial): (Nematoda Life Stage, in situ reporter) PMID:15338614
- F09G2.2: (Nematoda Life Stage, in situ reporter) PMID:24098140
- rpb-2: (Nematoda Life Stage, in situ reporter) PMID:15338614
- pinn-4: (Nematoda Life Stage, in situ reporter) PMID:21611156
- jun-1: (adult Ce, in situ reporter) PMID:22901814
- hic-1: (Nematoda Life Stage, in situ reporter) PMID:30428353
- tbx-2: (L1 larva Ce, in situ reporter) PMID:22901814
- ets-4: (Nematoda Life Stage, in situ reporter) PMID:15338614
- unc-120: (embryo Ce, in situ reporter) PMID:22901814
- eif-1: (Nematoda Life Stage, in situ reporter) PMID:15338614
- tli-1: (Nematoda Life Stage, in situ reporter) PMID:15338614
- lgc-38: (Nematoda Life Stage, in situ reporter) PMID:15338614
- dsl-2: (Nematoda Life Stage, in situ reporter) PMID:19564624
- sma-6: (Nematoda Life Stage, RNA in situ) PMID:10611331
- chhy-1: (Nematoda Life Stage, in situ reporter) PMID:20576486
- nhr-245: (L2 larva Ce, in situ reporter) PMID:22901814
- dyb-1: (Nematoda Life Stage, in situ reporter) PMID:11243807
- ham-2: (Nematoda Life Stage, immunohistochemistry) PMID:10049362
- hmg-11: (Nematoda Life Stage, in situ reporter) PMID:15338614; (embryo Ce, in situ reporter) PMID:22901814
- dhs-23: (Nematoda Life Stage, in situ reporter) PMID:15338614
- pad-1 (Protein pad-1): (Nematoda Life Stage, in situ reporter) PMID:15338614
- nhr-216: (L3 larva Ce, in situ reporter) PMID:22901814
- gst-30: (Nematoda Life Stage, in situ reporter) PMID:17989133
- unc-73: (Nematoda Life Stage, in situ reporter) PMID:15338614
- F34H10.4: (Nematoda Life Stage, in situ reporter) PMID:15338614
- acdh-11: (Nematoda Life Stage, in situ reporter) PMID:15338614
- aman-2: (Nematoda Life Stage, in situ reporter) PMID:15338614
- unc-6 (Netrin unc-6): (L1 larva Ce, in situ reporter) PMID:30661986; (Nematoda Life Stage, in situ reporter) PMID:15338614
- clec-159: (Nematoda Life Stage, in situ reporter) PMID:15338614
- ggtb-1: (Nematoda Life Stage, in situ reporter) PMID:15338614
- nlg-1: (Nematoda Life Stage, in situ reporter) PMID:21611156
- lron-7: (Nematoda Life Stage, in situ reporter) PMID:22138642
- nurf-1: (Nematoda Life Stage, in situ reporter) PMID:23586691
